Organism: Mus musculus (genes given as human orthologs)
Source: Harmonizome dataset MPO Gene-Phenotype Associations
Set type: phenotype
Association: gene-phenotype associations from phenotyping studies of knockout mice
Measurement: association by various assays depending on phenotype

Genes (240):
EGR2, PTHLH, CHPF, HOXA13, WNT7A, TP53, GLI3, CYP26A1, DRD2, SLC39A14, LIMK2, FAM20C, CHST14, OCLN, GALC, SMPD3, ADAMTS6, PRRX1, SHH, FGFR1, WNT3A, MSX2, FGF23, VDR, CREB3L1,
XYLT1, POSTN, DACT1, GGT1, GDF11, GDF5, ROR2, MMP13, MC3R, AGL, CHUK, OSTM1, TNFSF11, FRZB, BGN, DLX6, PAPPA2, NFXL1, GREM1, SH3GL2, SLC5A1, ATP7A, RCAN2, KL, DNASE1L2,
PHEX, ACP5, MAP1B, HOXA11, CSGALNACT1, CD44, SLC40A1, NBR1, INPP5D, ELMOD1, ANKH, ADGRF5, LNPK, RSPO2, PKDCC, BAG3, KCNJ9, FGF18, IL10, ASCC3, TWSG1, CPAP, SOX13, NABP2, PSEN1,
FLNB, FBN1, FSHR, HIC1, SC5D, LRP6, CSF1, COL1A1, PRKD3, IL6ST, STARD10, IGF2, DMP1, KLF10, HOXC10, CCN3, ACAN, FOXC1, RYK, SATB2, AGRN, ACAP3, KDF1, ACVR1, GHR,
COL12A1, MAPKAPK2, LEP, THBS3, P2RX7, PRKG2, MMP9, PTPN11, FGFR3, VKORC1, MIB2, COL10A1, PCSK5, COL11A1, TBX4, IRF6, CTSK, TNFAIP1, PAX3, PRDM4, CNN1, LRRK1, AGPAT2, GPER1, DKK1,
SP8, EIF2AK3, CBFB, PTPRE, SOST, INPP4B, COL2A1, PTH1R, CHD7, FGF9, CD47, RAB23, RIPK4, ZMPSTE24, HSPG2, RETREG3, SOCS2, COL9A1, TGFBR3, MYSM1, TRAF6, GLI2, IFT172, LGI4, BBS5,
MEX3C, CLEC2D, FSTL1, CCN2, NLRP3, EBF2, LEPR, PGR, XIAP, SMOC1, AXIN1, TP63, IRAK3, MATN3, GHRHR, FGFR2, RBL2, CYP27B1, ESR1, FGF21, ZEB1, CYP26B1, ATN1, TBX3, MIR140,
MAP4K4, COMP, PTPN2, IDUA, SOX9, THBS1, CYP51A1, GNAS, EVC, RPL38, PIP4K2B, LBX1, LRP4, TNF, GRHL3, DLX5, MSTN, ALX4, IRS1, BMP5, HOXD12, JDP2, PRPSAP2, TNFRSF11B, ZBTB16,
GALNT3, DYM, LTA, PHOSPHO1, UCHL1, MINDY1, THRA, MXRA7, EVC2, PITX1, NPR2, NOS3, FZD3, IBSP, FGF10, FMN1, ESR2, STAT1, THRB, SLC26A2, GSC, YIPF1, SPRED2, NPPC, WDR19,
SLC13A1, ITGA10, PCOLCE, TGFB2, IHH, TCF7, TBX15, GPR87, TPO, HELLS, IGFALS, RUNX2, LRP5, FAM151B, CST5

Gene list: abnormal hindlimb morphology
any structural anomaly of the projecting caudal-most paired appendages of an animal trunk, used in particular for movement and grasping; usually denotes the legs or back limbs in mammalian species (Mammalian Phenotype Ontology, MP_0000556)
Link: http://www.informatics.jax.org/searches/Phat.cgi?id=MP:0000556
